# hydroxyacid-oxoacid transhydrogenase activity

Organism: Dictyostelium discoideum
Source: Gene Ontology annotations
Aspect: molecular function
Evidence codes: IEA electronic annotation; ISS sequence or structural similarity

Catalysis of the reaction: (S)-3-hydroxybutanoate + 2-oxoglutarate = acetoacetate + (R)-2-hydroxyglutarate.

Genes annotated directly (1):
- adhfe1 (alcohol dehydrogenase iron-containing 1): enables, IEA; ISS

Identifier: GO:0047988
Parent terms: is a oxidoreductase activity, acting on CH-OH group of donors
